Organism: Homo sapiens
Source: MSigDB 2026.2.Hs, GO biological process

Members (79):
- ABCC8 (ATP binding cassette subfamily C member 8)
- ACTN2 (actinin alpha 2)
- ADAM23 (ADAM metallopeptidase domain 23)
- ADORA1 (adenosine A1 receptor)
- ADRA2A (adrenoceptor alpha 2A)
- AKAP6 (A-kinase anchoring protein 6)
- AKAP7 (A-kinase anchoring protein 7)
- AMIGO1 (adhesion molecule with Ig like domain 1)
- ANK2 (ankyrin 2)
- ANK3 (ankyrin 3)
- ANO6 (anoctamin 6)
- ATF4 (activating transcription factor 4)
- ATP1B1 (ATPase Na+/K+ transporting subunit beta 1)
- ATP1B2 (ATPase Na+/K+ transporting subunit beta 2)
- ATP1B3 (ATPase Na+/K+ transporting subunit beta 3)
- BIN1 (bridging integrator 1)
- CACNA1D (calcium voltage-gated channel subunit alpha1 D)
- CASQ2 (calsequestrin 2)
- CAV1 (caveolin 1)
- CAV3 (caveolin 3)
- CD63 (CD63 molecule)
- DLG1 (discs large MAGUK scaffold protein 1)
- DPP10 (dipeptidyl peptidase like 10)
- DPP6 (dipeptidyl peptidase like 6)
- DRD1 (dopamine receptor D1)
- DRD2 (dopamine receptor D2)
- FHL1 (four and a half LIM domains 1)
- FLNA (filamin A)
- GNB2 (G protein subunit beta 2)
- HCRT (hypocretin neuropeptide precursor)
- HTR2A (5-hydroxytryptamine receptor 2A)
- KCNAB1 (potassium voltage-gated channel subfamily A regulatory beta subunit 1)
- KCNAB2 (potassium voltage-gated channel subfamily A regulatory beta subunit 2)
- KCNAB3 (potassium voltage-gated channel subfamily A regulatory beta subunit 3)
- KCNC1 (potassium voltage-gated channel subfamily C member 1)
- KCNC2 (potassium voltage-gated channel subfamily C member 2)
- KCNE1 (potassium voltage-gated channel subfamily E regulatory subunit 1)
- KCNE2 (potassium voltage-gated channel subfamily E regulatory subunit 2)
- KCNE3 (potassium voltage-gated channel subfamily E regulatory subunit 3)
- KCNE5 (potassium voltage-gated channel subfamily E regulatory subunit 5)
- KCNG1 (potassium voltage-gated channel modifier subfamily G member 1)
- KCNG2 (potassium voltage-gated channel modifier subfamily G member 2)
- KCNG3 (potassium voltage-gated channel modifier subfamily G member 3)
- KCNG4 (potassium voltage-gated channel modifier subfamily G member 4)
- KCNH2 (potassium voltage-gated channel subfamily H member 2)
- KCNIP1 (potassium voltage-gated channel interacting protein 1)
- KCNIP2 (potassium voltage-gated channel interacting protein 2)
- KCNIP3 (potassium voltage-gated channel interacting protein 3)
- KCNIP4 (potassium voltage-gated channel interacting protein 4)
- KCNJ2 (potassium inwardly rectifying channel subfamily J member 2)
- KCNN2 (potassium calcium-activated channel subfamily N member 2)
- KCNN4 (potassium calcium-activated channel subfamily N member 4)
- KCNQ1 (potassium voltage-gated channel subfamily Q member 1)
- KCNRG (potassium channel regulator)
- KCNS1 (potassium voltage-gated channel modifier subfamily S member 1)
- KCNS2 (potassium voltage-gated channel modifier subfamily S member 2)
- KCNS3 (potassium voltage-gated channel modifier subfamily S member 3)
- KIF5B (kinesin family member 5B)
- LGI1 (leucine rich glioma inactivated 1)
- MIR103A1 (microRNA 103a-1)
- MIR21 (microRNA 21)
- MIR212 (microRNA 212)
- MIR26A1 (microRNA 26a-1)
- MIR29B1 (microRNA 29b-1)
- MIR30D (microRNA 30d)
- NEDD4 (NEDD4 E3 ubiquitin protein ligase)
- NEDD4L (NEDD4 like E3 ubiquitin protein ligase)
- NOS1 (nitric oxide synthase 1)
- NOS1AP (nitric oxide synthase 1 adaptor protein)
- NPPA (natriuretic peptide A)
- OPRK1 (opioid receptor kappa 1)
- OXSR1 (oxidative stress responsive kinase 1)
- PTK2B (protein tyrosine kinase 2 beta)
- RGS4 (regulator of G protein signaling 4)
- STK39 (serine/threonine kinase 39)
- TREM2 (triggering receptor expressed on myeloid cells 2)
- WNK4 (WNK lysine deficient protein kinase 4)
- WWP2 (WW domain containing E3 ubiquitin protein ligase 2)
- YWHAE (tyrosine 3-monooxygenase/tryptophan 5-monooxygenase activation protein epsilon)

Set: GOBP_REGULATION_OF_POTASSIUM_ION_TRANSPORT
regulation of potassium ion transport
Exact source: GO:0043266
